Organism: Homo sapiens
Source: Gene Ontology annotations
Aspect: molecular function
Evidence codes: IBA biological aspect of ancestor; IDA direct assay; IEA electronic annotation; TAS traceable author statement

Genes annotated directly (3):
- DNMT1 (DNA methyltransferase 1): enables, IDA PMID:21745816; IDA PMID:26070743; TAS PMID:8940105; IEA; 1 more
- DNMT3A (DNA methyltransferase 3 alpha): enables, IDA PMID:12138111; IDA (part of negative regulation of transcription by RNA polymerase II; has input CCND1) PMID:19786833; IEA; IBA
- DNMT3B (DNA methyltransferase 3 beta): enables, TAS PMID:10433969; IDA PMID:16543361; IEA

Complexes and other annotated entities (2):
- DNA (cytosine-5)-methyltransferase 3A complex: enables, IDA PMID:25383530
- DNA (cytosine-5)-methyltransferase 3B complex: enables, IDA PMID:32083663

GO term: DNA (cytosine-5-)-methyltransferase activity
Catalysis of the reaction: a 2'-deoxycytidine in DNA + S-adenosyl-L-methionine = a 5-methyl-2'-deoxycytidine in DNA + H+ + S-adenosyl-L-homocysteine.
Identifier: GO:0003886
Parent terms: is a S-adenosylmethionine-dependent methyltransferase activity; is a DNA-methyltransferase activity
Child terms with annotated genes: DNA (cytosine-5-)-methyltransferase activity, acting on CpG substrates (1)
